Relations of Homo sapiens OTULIN in curated interaction databases, through Pathway Commons

OTULIN interacts with ABCB10 (BioGRID) [PMID 36398858]; ACACA (BioGRID) [PMID 36398858]; ACOT8 (BioGRID) [PMID 36398858]; ALDH1L2 (BioGRID) [PMID 36398858]; ANXA11 (BioGRID) [PMID 36398858]; ARL1 (BioGRID) [PMID 36398858, 37589075]; ASNS (BioGRID) [PMID 36398858]; ATG13 (BioGRID) [PMID 32543267]; ATP2A2 (BioGRID) [PMID 37589075]; ATP2C1 (BioGRID) [PMID 31504727]; ATP6V0D1 (BioGRID) [PMID 36398858]; B3GALT5 (BioGRID) [PMID 33961781]; BCL10 (BioGRID) [PMID 27777308]; BNIP1 (BioGRID) [PMID 33961781]; BOP1 (BioGRID) [PMID 25825154]; BRAP (BioGRID) [PMID 31541095]; CACYBP (BioGRID) [PMID 36398858]; CALU (BioGRID) [PMID 37589075]; CASP3 (BioGRID) [PMID 34545182]; CCAR2 (BioGRID) [PMID 36398858]; CCNF (BioGRID) [PMID 36114006]; CD80 (BioGRID) [PMID 33961781]; CFTR (IntAct/BioGRID) [PMID 26618866]; CLASP2 (BioGRID) [PMID 36398858]; CLEC16A (BioGRID) [PMID 36538041].
OTULIN interacts with CPVL (BioGRID) [PMID 37589075]; CRYAA (BioGRID) [PMID 24453475]; CSNK1D (BioGRID) [PMID 36398858]; CSNK2A1 (BioGRID) [PMID 35271311]; CUL4A (IntAct/BioGRID) [PMID 21145461]; CXCR4 (BioGRID) [PMID 33961781]; CYB5B (BioGRID) [PMID 33961781]; CYB5R3 (BioGRID) [PMID 36398858]; DAZAP2 (IntAct/BioGRID) [PMID 25416956, 32296183]; DDX20 (BioGRID) [PMID 36398858]; DDX23 (BioGRID) [PMID 36398858]; DNAJA2 (BioGRID) [PMID 37589075]; DNAJB1 (BioGRID) [PMID 36398858]; DNM1L (BioGRID) [PMID 37589075]; DPYSL2 (BioGRID) [PMID 37589075]; DSG4 (BioGRID) [PMID 33961781]; DSTN (BioGRID) [PMID 22939629]; DUSP14 (IntAct/BioGRID) [PMID 26186194, 28514442, 33961781]; DUSP23 (BioGRID) [PMID 27432908]; DUSP9 (BioGRID) [PMID 27432908]; DVL2 (IntAct/BioGRID/HPRD) [PMID 16189514, 23708998, 37589075]; EGLN3 (BioGRID) [PMID 26972000]; EIF4A2 (BioGRID) [PMID 37589075]; EIF5B (BioGRID) [PMID 36398858]; ELAVL1 (BioGRID) [PMID 19322201].
OTULIN interacts with ERP29 (BioGRID) [PMID 36398858]; ETF1 (BioGRID) [PMID 36398858]; FAM168A (IntAct/BioGRID) [PMID 25416956, 32296183]; GALK1 (BioGRID) [PMID 36398858]; GEMIN5 (BioGRID) [PMID 31504727]; GFPT1 (BioGRID) [PMID 36398858]; GNL3L (BioGRID) [PMID 31504727]; GSK3A (BioGRID) [PMID 36779422]; GSK3B (BioGRID) [PMID 36779422]; H2AP (BioGRID) [PMID 33961781]; HCST (BioGRID) [PMID 33961781]; HDAC6 (BioGRID) [PMID 31541095]; HK2 (BioGRID) [PMID 31504727]; HMGB3 (BioGRID) [PMID 36398858]; HMGCS1 (BioGRID) [PMID 36398858]; HNRNPA3 (BioGRID) [PMID 35831314]; HSPA8 (BioGRID) [PMID 32687490]; ICAM1 (IntAct/BioGRID) [PMID 28514442]; INSRR (BioGRID) [PMID 33961781]; IRF3 (BioGRID) [PMID 34545182]; IRS4 (BioGRID) [PMID 37589075]; KLRC1 (BioGRID) [PMID 33961781]; KLRC4 (BioGRID) [PMID 33961781]; KPNA3 (BioGRID) [PMID 36398858]; LAMP2 (IntAct/BioGRID) [PMID 28514442, 33961781].
OTULIN interacts with LPCAT1 (BioGRID) [PMID 36398858]; LRRC15 (BioGRID) [PMID 26186194]; MALT1 (BioGRID) [PMID 33329596]; MAP1B (BioGRID) [PMID 35777956]; MAP2K2 (BioGRID) [PMID 36398858]; MAST2 (BioGRID) [PMID 36398858]; MAT2A (BioGRID) [PMID 36398858]; MRPL38 (BioGRID) [PMID 36398858]; MRPS10 (BioGRID) [PMID 36398858]; MRPS16 (BioGRID) [PMID 36398858]; MRPS25 (BioGRID) [PMID 36398858]; NDUFA5 (BioGRID) [PMID 36398858]; NDUFA6 (BioGRID) [PMID 36398858]; NDUFS1 (BioGRID) [PMID 36398858]; NEDD8 (BioGRID) [PMID 31541095]; NELFCD (BioGRID) [PMID 36398858]; NHERF1 (BioGRID) [PMID 33961781]; NHERF2 (BioGRID) [PMID 33961781, 37589075]; OSBPL8 (BioGRID) [PMID 31504727]; OTUD7B (IntAct/BioGRID) [PMID 32296183]; PAFAH1B2 (BioGRID) [PMID 37589075]; PDS5A (BioGRID) [PMID 36398858]; PDZK1 (BioGRID) [PMID 28514442, 33961781]; PDZK1P1 (IntAct) [PMID 28514442]; PFDN4 (BioGRID) [PMID 37589075].
OTULIN interacts with PGRMC1 (BioGRID) [PMID 36398858]; PGRMC2 (BioGRID) [PMID 36398858]; PLEKHA4 (BioGRID) [PMID 31091453]; PRKN (BioGRID) [PMID 35256949]; PRPF31 (BioGRID) [PMID 36398858]; PSMB1 (BioGRID) [PMID 36398858]; PTCD3 (BioGRID) [PMID 36398858]; PTEN (BioGRID) [PMID 36192478]; PTK2 (BioGRID) [PMID 36398858]; PUM1 (BioGRID) [PMID 31504727]; RBCK1 (BioGRID) [PMID 23708998, 24726323, 24726327, 26670046, 28919039, 31504727]; RMDN3 (BioGRID) [PMID 33961781]; RNF31 (BioGRID) [PMID 23708998, 24726323, 24726327, 26670046, 27307491, 27458237 and 13 more]; RRM1 (BioGRID) [PMID 36398858]; SCAMP3 (BioGRID) [PMID 36398858]; SCRIB (BioGRID) [PMID 37589075]; SELENBP1 (BioGRID) [PMID 26186194]; SF3B6 (BioGRID) [PMID 36398858]; SFT2D1 (IntAct/BioGRID) [PMID 32296183]; SGPL1 (BioGRID) [PMID 36398858]; SHARPIN (BioGRID) [PMID 23746843, 24726323, 26670046, 27591049, 28919039]; SLC18A1 (IntAct/BioGRID) [PMID 28514442, 33961781]; SLC18A2 (BioGRID) [PMID 33961781]; SLC27A4 (BioGRID) [PMID 33961781]; SLC2A9 (BioGRID) [PMID 33961781].
OTULIN interacts with SNTB2 (BioGRID) [PMID 37589075]; SNW1 (IntAct/BioGRID) [PMID 20467437]; SNX27 (BioGRID) [PMID 31541095, 34315543, 35271311, 36398858, 37589075]; SPART (IntAct/BioGRID) [PMID 32296183]; SPATA2 (BioGRID) [PMID 27545878]; SQOR (BioGRID) [PMID 36398858]; STAT1 (BioGRID) [PMID 32123171]; STT3A (BioGRID) [PMID 36398858]; SULT1C2 (BioGRID) [PMID 33961781]; SUSD6 (IntAct/BioGRID) [PMID 32296183]; SYNJ2BP (BioGRID) [PMID 33961781]; TBRG4 (BioGRID) [PMID 36398858]; TES (BioGRID) [PMID 28378594]; TFB2M (BioGRID) [PMID 36398858]; THOC6 (BioGRID) [PMID 36398858]; TIMM44 (BioGRID) [PMID 37589075]; TIMM50 (BioGRID) [PMID 37589075]; TM9SF3 (BioGRID) [PMID 36398858]; TMEM239 (IntAct/BioGRID) [PMID 32296183]; TMEM43 (BioGRID) [PMID 36398858]; TNF (BioGRID) [PMID 24726327, 27307491, 34315543]; TOMM70 (BioGRID) [PMID 36398858]; TRIM32 (BioGRID) [PMID 31504727]; TRIM67 (BioGRID) [PMID 36215168]; TSC2 (BioGRID) [PMID 31504727].
OTULIN interacts with TUBA1A (BioGRID) [PMID 37589075]; TUBA1C (BioGRID) [PMID 37589075]; TUBB4A (BioGRID) [PMID 36398858]; UBC (BioGRID) [PMID 23708998, 23746843, 23827681, 24726327, 25527291, 28319114 and 6 more]; UCHL3 (BioGRID) [PMID 31541095]; UGDH (BioGRID) [PMID 36398858]; USP3 (BioGRID) [PMID 31541095]; USP5 (BioGRID) [PMID 31541095]; VANGL1 (BioGRID) [PMID 37589075]; VANGL2 (BioGRID) [PMID 37589075]; VCP (BioGRID) [PMID 24726323, 31541095]; VIPR2 (IntAct/BioGRID) [PMID 28514442]; WRNIP1 (BioGRID) [PMID 31541095]; ZBP1 (BioGRID) [PMID 36268590].